physical disorder
Homo sapiens, Harmonizome dataset DISEASES Experimental Gene-Disease Association Evidence Scores

A disease that has_material_basis_in a genetic abnormality, error with embryonic development, infection or compromised intrauterine environment. (Human Disease Ontology, DOID_0080015)

Set type: disease
Association: gene-disease associations by integrating evidence from experimental studies
Measurement: genetic association by data aggregation from genome-wide association and other genetic association studies

Genes (55):
- CCNB3 (cyclin B3)
- JAM3 (junctional adhesion molecule 3)
- ABCA4 (ATP binding cassette subfamily A member 4)
- MAFB (MAF bZIP transcription factor B)
- UTP25 (UTP25 small subunit processome component)
- SYT14 (synaptotagmin 14)
- THADA (THADA armadillo repeat containing)
- DCAF4L2 (DDB1 and CUL4 associated factor 4 like 2)
- EPHA3 (EPH receptor A3)
- VAX1 (ventral anterior homeobox 1)
- PAX7 (paired box 7)
- NTN1 (netrin 1)
- TRAF3IP3 (TRAF3 interacting protein 3)
- SEMA4D (semaphorin 4D)
- TPM1 (tropomyosin 1)
- SH3BP4 (SH3 domain binding protein 4)
- CYRIA (CYFIP related Rac1 interactor A)
- TXNDC16 (thioredoxin domain containing 16)
- FMN1 (formin 1)
- COL8A1 (collagen type VIII alpha 1 chain)
- FILIP1L (filamin A interacting protein 1 like)
- ZIC2 (Zic family zinc finger 2)
- CMSS1 (cms1 ribosomal small subunit homolog)
- IRF6 (interferon regulatory factor 6)
- TTC27 (tetratricopeptide repeat domain 27)
- BEST3 (bestrophin 3)
- ACOT12 (acyl-CoA thioesterase 12)
- PAK1 (p21 (RAC1) activated kinase 1)
- SPRY2 (sprouty RTK signaling antagonist 2)
- PCDH7 (protocadherin 7)
- OR5AR1 (olfactory receptor family 5 subfamily AR member 1)
- LRRC7 (leucine rich repeat containing 7)
- TTR (transthyretin)
- DOCK2 (dedicator of cytokinesis 2)
- RASGRF2 (Ras protein specific guanine nucleotide releasing factor 2)
- KLHL26 (kelch like family member 26)
- CADM1 (cell adhesion molecule 1)
- CNTN3 (contactin 3)
- KLHL1 (kelch like family member 1)
- MKI67 (marker of proliferation Ki-67)
- BMP6 (bone morphogenetic protein 6)
- NKAIN3 (sodium/potassium transporting ATPase interacting 3)
- ATXN3 (ataxin 3)
- PAX5 (paired box 5)
- ZFHX4 (zinc finger homeobox 4)
- FHIT (fragile histidine triad diadenosine triphosphatase)
- MAST4 (microtubule associated serine/threonine kinase family member 4)
- GALNT17 (polypeptide N-acetylgalactosaminyltransferase 17)
- GRM7 (glutamate metabotropic receptor 7)
- HSD11B1 (hydroxysteroid 11-beta dehydrogenase 1)
- HNRNPA1P4 (heterogeneous nuclear ribonucleoprotein A1 pseudogene 4)
- FGFR2 (fibroblast growth factor receptor 2)
- FRMD3 (FERM domain containing 3)
- PARD6B (par-6 family cell polarity regulator beta)
- C3orf52 (chromosome 3 open reading frame 52)
